# cellular response to insulin-like growth factor stimulus (GO:1990314)

Organism: Rattus norvegicus
Source: miEAA, GO Annotations indirect mature

microRNAs (15):
- rno-miR-1-3p
- rno-miR-132-3p
- rno-miR-144-3p
- rno-miR-181a-5p
- rno-miR-200a-3p
- rno-miR-206-3p
- rno-miR-21-3p
- rno-miR-21-5p
- rno-miR-212-3p
- rno-miR-216a-5p
- rno-miR-26a-5p
- rno-miR-26b-5p
- rno-miR-320-3p
- rno-miR-351-5p
- rno-miR-378a-3p
